sensitive to formamide (part 3 of 3)
Schizosaccharomyces pombe, PomBase single-locus phenotype annotations

A phenotype observed in the vegetative growth phase of the life cycle in which cells show increased sensitivity to formamide. Cells stop growing (and may die) at a concentration of formamide that allows wild type cells to grow.

Identifier: FYPO:0000785
Synonyms: hypersensitive to formamide; sensitive to formamide during vegetative growth
Parent terms: is a increased sensitivity to chemical during vegetative growth

Genes whose perturbation gives this phenotype, continued:
- sal3 (karyopherin/importin beta family nuclear import signal receptor Sal3): sal3delta (deletion, cell growth assay) PMID:37787768
- mre11: mre11delta (deletion, cell growth assay) PMID:37787768
- SPOM_SPCC757.02C: SPCC757.02cdelta (deletion, cell growth assay) PMID:37787768
- php5 (CCAAT-binding factor complex histone fold subunit Php5): php5delta (deletion, cell growth assay) PMID:34984977; php5delta (deletion, cell growth assay) PMID:37787768
- mus7: mus7delta (deletion, cell growth assay) PMID:37787768
- bgl2: bgl2delta (deletion, cell growth assay) PMID:37787768
- met16: met16delta (deletion, cell growth assay) PMID:37787768
- rad55: rad55delta (deletion, cell growth assay) PMID:37787768
- rps1402: rps1402delta (deletion, cell growth assay) PMID:37787768
- liz1: liz1delta (deletion, cell growth assay) PMID:37787768
- sdc1: sdc1delta (deletion, cell growth assay) PMID:37787768
- vps38: vps38delta (deletion, cell growth assay) PMID:37787768
- mdh1: mdh1delta (deletion, cell growth assay) PMID:37787768
- SPOM_SPBC17A3.05C: SPBC17A3.05cdelta (deletion, cell growth assay) PMID:37787768; SPBC17A3.05cdelta (deletion, cell growth assay) PMID:29162938
- rsa3 (ribosome assembly protein Rsa3): rsa3delta (deletion, cell growth assay) PMID:37787768
- caf1: caf1delta (deletion, cell growth assay) PMID:37787768
- abp2: abp2delta (deletion, cell viability assay) PMID:34984977
- rqc2: rqc2delta (deletion, cell growth assay) PMID:37787768
- ecl3: ecl3delta (deletion, cell growth assay) PMID:37787768
- rad57: rad57delta (deletion, cell growth assay) PMID:37787768
- sep1: sep1delta (deletion, cell growth assay) PMID:37787768
- ecm33: ecm33delta (deletion, cell growth assay) PMID:37787768
- sdh3: sdh3delta (deletion, cell growth assay) PMID:37787768
- rpl1202: rpl1202delta (deletion, cell growth assay) PMID:37787768
- SPOM_SPCC320.03: rgt1delta (deletion, cell growth assay) PMID:37787768
- alg14: alg14delta (deletion, cell growth assay) PMID:37787768
- maa1: maa1delta (deletion, cell growth assay) PMID:37787768
- chp1: chp1delta (deletion, cell growth assay) PMID:37787768
- rpl3702: rpl3702delta (deletion, cell growth assay) PMID:37787768
- rad3: rad3delta (deletion, cell growth assay) PMID:37787768
- pik3: pik3delta (deletion, cell growth assay) PMID:37787768
- uro1 (uricase): uro1delta (deletion, cell growth assay) PMID:37787768
- emr1: emr1delta (deletion, cell growth assay) PMID:37787768
- mce1: mce1delta (deletion, cell growth assay) PMID:37787768
- alp7: alp7delta (deletion, cell growth assay) PMID:37787768
- aim21: aim21delta (deletion, cell growth assay) PMID:37787768
- new15: new15delta (deletion, cell growth assay) PMID:37787768
- zip1: zip1delta (deletion, cell growth assay) PMID:37787768
- hhp1: hhp1delta (deletion, cell growth assay) PMID:37787768
- meu22: meu22delta (deletion, cell growth assay) PMID:37787768
- eca39: eca39delta (deletion, cell growth assay) PMID:37787768
- pdc2: pdc2delta (deletion, cell growth assay) PMID:37787768; pdc2delta (deletion, cell growth assay) PMID:29162938
- prp12: prp12-1 (nucleotide_mutation, Not assayed or wild type, cell growth assay) PMID:29162938
- ctr6: ctr6delta (deletion, cell growth assay) PMID:37787768
- fft3: fft3delta (deletion, cell growth assay) PMID:37787768
- cit1: cit1delta (deletion, cell growth assay) PMID:37787768
- pma2: pma2delta (deletion, cell growth assay) PMID:37787768
- rps001: rps001delta (deletion, cell growth assay) PMID:37787768
- pof13: pof13delta (deletion, cell growth assay) PMID:37787768
- rpn10: rpn10delta (deletion, cell growth assay) PMID:37787768
- spf1: spf1delta (deletion, cell growth assay) PMID:37787768
- SPOM_SPCC569.01C: SPCC569.01cdelta (deletion, cell growth assay) PMID:37787768
- cbp8: cbp8delta (deletion, cell growth assay) PMID:37787768
- ryh1: ryh1delta (deletion, cell growth assay) PMID:37787768
- ppk38: ppk38delta (deletion, cell growth assay) PMID:37787768
- mtg1: mtg1delta (deletion, cell growth assay) PMID:37787768
- gtr1: gtr1delta (deletion, cell growth assay) PMID:37787768
- eno101: eno101delta (deletion, cell growth assay) PMID:37787768
- tlg2: tlg2delta (deletion, cell growth assay) PMID:37787768
- coa6: coa6delta (deletion, cell growth assay) PMID:37787768
- ada1: ada1delta (deletion, cell growth assay) PMID:37787768
- ifh1: crf1delta (deletion, cell growth assay) PMID:37787768
- fil1: fil1delta (deletion, cell growth assay) PMID:37787768
- prp5: prp5-1 (unknown, Not assayed or wild type, cell growth assay) PMID:29162938
- cay1: cay1delta (deletion, cell growth assay) PMID:37787768
- sif2: sif2delta (deletion, cell growth assay) PMID:37787768
- tfs1: tfs1delta (deletion, cell growth assay) PMID:34984977; tfs1delta (deletion, cell viability assay) PMID:34984977; tfs1delta (deletion, cell growth assay) PMID:37787768
- arg41: arg41delta (deletion, cell growth assay) PMID:37787768
- qcr8: qcr8delta (deletion, cell growth assay) PMID:37787768
- dbr1: dbr1delta (deletion, cell growth assay) PMID:37787768
- mal3: mal3delta (deletion, cell growth assay) PMID:37787768
- ubi1 (ubiquitin-60S ribosomal protein L40 fusion protein): ubi1delta (deletion, cell growth assay) PMID:37787768
- fta6: fta6delta (deletion, cell growth assay) PMID:37787768
- mpa1: mpa1delta (deletion, cell growth assay) PMID:37787768
- asp1: asp1delta (deletion, cell growth assay) PMID:37787768
- SPOM_SPCC297.05: SPCC297.05delta (deletion, cell growth assay) PMID:37787768
- pfd5: pfd5delta (deletion, cell growth assay) PMID:37787768
- ubp1: ubp1delta (deletion, cell growth assay) PMID:37787768
- coa3 (Cytochrome c oxidase assembly factor Coa3): coa3delta (deletion, cell growth assay) PMID:37787768
- vps4: vps4delta (deletion, cell growth assay) PMID:37787768
- fbh1: fbh1delta (deletion, cell growth assay) PMID:37787768
- adh4: adh4delta (deletion, cell growth assay) PMID:37787768
- erp2: erp2delta (deletion, cell growth assay) PMID:37787768
- pro1: pro1delta (deletion, cell growth assay) PMID:37787768
- sft2: sft2delta (deletion, cell growth assay) PMID:37787768
- mug121: mug121delta (deletion, cell growth assay) PMID:37787768
- uck2: uck2delta (deletion, cell growth assay) PMID:37787768
- alg6: alg6delta (deletion, cell growth assay) PMID:37787768
- bdf1: bdf1delta (deletion, cell growth assay) PMID:37787768
- apn2: apn2delta (deletion, cell growth assay) PMID:37787768
- amo1: amo1delta (deletion, cell growth assay) PMID:37787768
- nbs1: nbs1delta (deletion, cell growth assay) PMID:37787768
- cyr1: cyr1delta (deletion, cell growth assay) PMID:37787768
- iws1: iws1delta (deletion, cell growth assay) PMID:21844224
- rlc1: rlc1delta (deletion, cell growth assay) PMID:37787768
- dsc2: dsc2delta (deletion, cell growth assay) PMID:37787768
- hit1: hit1delta (deletion, cell growth assay) PMID:37787768
- pmc3: pmc3delta (deletion, cell growth assay) PMID:37787768
- rpl801 (60S ribosomal protein uL2): rpl801delta (deletion, cell growth assay) PMID:29162938
- cor1: cor1delta (deletion, cell growth assay) PMID:37787768
- rik1: rik1delta (deletion, cell growth assay) PMID:37787768
- med20: med20delta (deletion, cell growth assay) PMID:37787768; med20delta (deletion, cell growth assay) PMID:29162938
- ask1: ask1delta (deletion, cell growth assay) PMID:37787768
- dad3: dad3delta (deletion, cell growth assay) PMID:37787768
- rpl1102: rpl1102delta (deletion, cell growth assay) PMID:37787768
- rqh1: rqh1delta (deletion, cell growth assay) PMID:37787768
- arg12: arg12delta (deletion, cell growth assay) PMID:37787768
- brl2: brl2delta (deletion, cell growth assay) PMID:37787768
- mga2 (IPT/TIG ankyrin repeat-containing transcription regulator): mga2delta (deletion, cell growth assay) PMID:37787768
- leu3: leu3delta (deletion, cell growth assay) PMID:37787768
- dcn1: dcn1delta (deletion, cell growth assay) PMID:37787768
- rei1: rei1delta (deletion, cell growth assay) PMID:37787768
- ppk18: ppk18delta (deletion, cell growth assay) PMID:37787768
- rpl2801: rpl2801delta (deletion, cell growth assay) PMID:37787768
- nod1: nod1delta (deletion, cell growth assay) PMID:37787768
- lys12: lys12delta (deletion, cell growth assay) PMID:37787768
- elp1: elp1delta (deletion, cell growth assay) PMID:34984977
- ssn6: ssn6delta (deletion, cell growth assay) PMID:37787768
- rrp17 (rRNA exonuclease Rrp17): rrp17delta (deletion, cell growth assay) PMID:37787768
- did4: did4delta (deletion, cell growth assay) PMID:37787768
- rmr1: rmr1delta (deletion, cell growth assay) PMID:37787768
- mrh5: mrh5delta (deletion, cell growth assay) PMID:37787768
- mtl16: mtl16delta (deletion, cell growth assay) PMID:37787768
- ndi1: ndi1delta (deletion, cell growth assay) PMID:37787768
- lys2: lys2delta (deletion, cell growth assay) PMID:37787768
- dad2: dad2delta (deletion, cell growth assay) PMID:34984977; dad2delta (deletion, cell growth assay) PMID:37787768
- zrt1: zrt1delta (deletion, cell growth assay) PMID:37787768
- ipk1: ipk1delta (deletion, cell growth assay) PMID:37787768; ipk1delta (deletion, cell growth assay) PMID:29162938
- swt1: swt1delta (deletion, cell growth assay) PMID:37787768
- rpl102 (60S ribosomal protein uL1): rpl102delta (deletion, cell growth assay) PMID:37787768
- rpl4301: rpl4301delta (deletion, cell growth assay) PMID:37787768
- srm1: srm1delta (deletion, cell growth assay) PMID:37787768
- SPOM_SPAC23C4.09C: SPAC23C4.09cdelta (deletion, cell viability assay) PMID:34984977
- pcy1 (cholinephosphate cytidylyltransferase): pcy1delta (deletion, cell growth assay) PMID:37787768
- rpm1: rpm1delta (deletion, cell growth assay) PMID:37787768
- csm1: csm1delta (deletion, cell growth assay) PMID:37787768
- nst1: nst1delta (deletion, cell growth assay) PMID:37787768
- pnk1: pnk1delta (deletion, cell growth assay) PMID:37787768
- fit1: fit1delta (deletion, cell growth assay) PMID:37787768
- cnp3: cnp3delta (deletion, cell growth assay) PMID:37787768
- rpl2102: rpl2102delta (deletion, cell growth assay) PMID:37787768
- SPOM_SPBC23G7.13C: SPBC23G7.13cdelta (deletion, cell growth assay) PMID:37787768
- ogm4 (ER membrane O-mannosyltransferase Ogm4): ogm4delta (deletion, cell growth assay) PMID:37787768
- for3: for3delta (deletion, cell growth assay) PMID:37787768
- sap14: sap14delta (deletion, cell growth assay) PMID:37787768
- tsr401: tsr401delta (deletion, cell growth assay) PMID:37787768
- SPOM_SPAP8A3.07C: aro3delta (deletion, cell growth assay) PMID:37787768
- dre4: dre4delta (deletion, cell growth assay) PMID:37787768
- vtc4 (transporter chaperone complex subunit vtc4): vtc4delta (deletion, cell growth assay) PMID:37787768
- SPOM_SPCC1393.12: SPCC1393.12delta (deletion, cell growth assay) PMID:37787768
- rpp102: rpp102delta (deletion, cell growth assay) PMID:37787768
- ade10: ade10delta (deletion, cell growth assay) PMID:37787768
- seh1: seh1delta (deletion, cell growth assay) PMID:37787768
- rps3002: rps3002delta (deletion, cell growth assay) PMID:37787768
- clp1: clp1delta (deletion, cell growth assay) PMID:37787768
- cul4: cul4delta (deletion, cell growth assay) PMID:37787768
- pef1: pef1delta (deletion, cell growth assay) PMID:34984977; pef1delta (deletion, cell growth assay) PMID:37787768
- rok1: rok1delta (deletion, cell growth assay) PMID:37787768
- fkh2: fkh2delta (deletion, cell growth assay) PMID:37787768
- nop16: nop16delta (deletion, cell growth assay) PMID:37787768
- rsv2: rsv2delta (deletion, cell viability assay) PMID:34984977; rsv2delta (deletion, cell growth assay) PMID:37787768
- cap1: cap1delta (deletion, cell growth assay) PMID:37787768
- gyp10 (GTPase-activating protein Gyp10): gyp10delta (deletion, cell growth assay) PMID:37787768
- ada2: ada2delta (deletion, cell growth assay) PMID:37787768
- SPOM_SPAC186.07C: SPAC186.07cdelta (deletion, cell growth assay) PMID:37787768
- atg24: atg24delta (deletion, cell growth assay) PMID:37787768
- met1: met1delta (deletion, cell growth assay) PMID:37787768
- aly3: aly3delta (deletion, cell growth assay) PMID:37787768
- ctr4: ctr4delta (deletion, cell growth assay) PMID:37787768
- apq12: apq12delta (deletion, cell growth assay) PMID:37787768
- mrpl50: mrpl50delta (deletion, cell growth assay) PMID:37787768
- ptl2: ptl2delta (deletion, cell growth assay) PMID:37787768
- pfd6: pfd6delta (deletion, cell growth assay) PMID:37787768
- plb1 (lysophospholipase 1): plb1delta (deletion, cell growth assay) PMID:37787768
- SPOM_SPAC1B3.20: SPAC1B3.20delta (deletion, cell growth assay) PMID:37787768
- rpl501: rpl501delta (deletion, cell growth assay) PMID:37787768
- grn1: grn1delta (deletion, cell growth assay) PMID:37787768
- gid2: gid2delta (deletion, cell growth assay) PMID:37787768
- SPOM_SPBC25B2.10: cru1delta (deletion, cell growth assay) PMID:37787768
- naa20: naa20delta (deletion, cell growth assay) PMID:37787768
- rsc4 (RSC complex bromodomain subunit Rsc4): rsc4delta (deletion, cell growth assay) PMID:37787768
- ubx2: ubx2delta (deletion, cell growth assay) PMID:37787768
- atp2: atp2delta (deletion, cell growth assay) PMID:37787768
- bud22: bud22delta (deletion, cell growth assay) PMID:29162938
- pof2: pof2delta (deletion, cell growth assay) PMID:37787768
- dph1: dph1delta (deletion, cell growth assay) PMID:37787768
- dia4 (serine--tRNA (Ser) ligase): dia4delta (deletion, cell growth assay) PMID:37787768
- SPOM_SPAC27E2.14: SPAC27E2.14delta (deletion, cell growth assay) PMID:37787768
- oct1: oct1delta (deletion, cell growth assay) PMID:37787768
- fio1: fio1delta (deletion, cell growth assay) PMID:37787768
- cwf29 (RNA-binding protein Cwf29): cwf29delta (deletion, cell growth assay) PMID:37787768
- sft1: sft1delta (deletion, cell growth assay) PMID:37787768
- ubi3: ubi3delta (deletion, cell growth assay) PMID:37787768
- mgr2: mgr2delta (deletion, cell growth assay) PMID:37787768
- elp6: elp6delta (deletion, cell growth assay) PMID:34984977
- cpc2: cpc2delta (deletion, cell growth assay) PMID:37787768
- glm2: glm2delta (deletion, cell growth assay) PMID:37787768
- csi1: csi1delta (deletion, cell growth assay) PMID:37787768
- erp5: erp5delta (deletion, cell growth assay) PMID:37787768
- atp12: atp12delta (deletion, cell growth assay) PMID:37787768
- SPOM_SPBPB7E8.01: SPBPB7E8.01delta (deletion, cell growth assay) PMID:37787768
- sey1: sey1delta (deletion, cell growth assay) PMID:37787768
- caa1: caa1delta (deletion, cell growth assay) PMID:37787768
- swr1: swr1delta (deletion, cell growth assay) PMID:37787768
- git1: git1delta (deletion, cell growth assay) PMID:37787768
- pck2: pck2delta (deletion, cell growth assay) PMID:37787768
- mrf1: mrf1delta (deletion, cell growth assay) PMID:37787768
- shf1: shf1delta (deletion, cell growth assay) PMID:29162938
- gpa2: gpa2delta (deletion, cell growth assay) PMID:29162938
- SPOM_SPCC18.17C: hsm3delta (deletion, cell growth assay) PMID:37787768
- uge1: uge1delta (deletion, cell growth assay) PMID:37787768
- pof3: pof3delta (deletion, cell growth assay) PMID:37787768; pof3delta (deletion, cell growth assay) PMID:29162938
- ckk2: ckk2delta (deletion, cell growth assay) PMID:37787768
- atp4 (F0-ATPase subunit atp4): atp4delta (deletion, cell growth assay) PMID:37787768
- SPOM_SPAC56E4.03: SPAC56E4.03delta (deletion, cell growth assay) PMID:37787768
- nhe1: nhe1delta (deletion, cell growth assay) PMID:37787768
- thf1: thf1delta (deletion, cell growth assay) PMID:37787768
- dph3: dph3delta (deletion, cell growth assay) PMID:37787768
- rpl502 (60S ribosomal protein L5): rpl502delta (deletion, cell growth assay) PMID:37787768
- ubc12: ubc12delta (deletion, cell growth assay) PMID:37787768
- ptc1: ptc1delta (deletion, cell growth assay) PMID:37787768
- SPOM_SPBC56F2.05C: SPBC56F2.05cdelta (deletion, cell growth assay) PMID:37787768
- ero11: ero11delta (deletion, cell growth assay) PMID:37787768
- cmc4: cmc4delta (deletion, cell growth assay) PMID:37787768
- rpm2: rpm2delta (deletion, cell growth assay) PMID:37787768
- SPOM_SPAC27E2.03C: ola1delta (deletion, cell growth assay) PMID:34984977; ola1delta (deletion, cell growth assay) PMID:37787768
- leu2: leu2delta (deletion, cell growth assay) PMID:37787768
- sde2: sde2delta (deletion, cell growth assay) PMID:37787768; sde2delta (deletion, cell growth assay) PMID:29162938
- gem1: gem1delta (deletion, cell growth assay) PMID:37787768
- psp3: psp3delta (deletion, cell growth assay) PMID:37787768
- hos2: hos2delta (deletion, cell growth assay) PMID:37787768
- imp2: imp2delta (deletion, cell growth assay) PMID:37787768
- pas1: pas1delta (deletion, cell growth assay) PMID:37787768
- mss1: mss1delta (deletion, cell growth assay) PMID:37787768
- bot1 (mitochondrial ribosomal protein subunit S45): bot1delta (deletion, cell growth assay) PMID:34984977; bot1delta (deletion, cell growth assay) PMID:37787768
- acb1: acb1delta (deletion, cell growth assay) PMID:37787768
- dhm2: dhm2delta (deletion, cell growth assay) PMID:37787768
- gpd2 (glycerol-3-phosphate dehydrogenase Gpd2): gpd2delta (deletion, cell growth assay) PMID:34984977; gpd2delta (deletion, cell growth assay) PMID:37787768
- vps25: vps25delta (deletion, cell growth assay) PMID:37787768
- gon7: gon7delta (deletion, cell growth assay) PMID:37787768
- mtq2: mtq2delta (deletion, cell growth assay) PMID:37787768
- nca2: nca2delta (deletion, cell growth assay) PMID:37787768
- wis4: wis4delta (deletion, cell growth assay) PMID:37787768
- trt1: trt1delta (deletion, cell growth assay) PMID:37787768
- trx2: trx2delta (deletion, cell growth assay) PMID:37787768
- pka1: pka1delta (deletion, cell growth assay) PMID:34984977
- cox5: cox5delta (deletion, cell growth assay) PMID:37787768
- hmt2: hmt2delta (deletion, cell growth assay) PMID:37787768
- nif1: nif1delta (deletion, cell growth assay) PMID:37787768
- dlc2: dlc2delta (deletion, cell growth assay) PMID:37787768
- kti12 (elongator complex-associated protein Kti2): kti12delta (deletion, cell growth assay) PMID:37787768
- SPOM_SPBC1861.05: SPBC1861.05delta (deletion, cell growth assay) PMID:37787768
- clg1: clg1delta (deletion, cell growth assay) PMID:34984977; clg1delta (deletion, cell viability assay) PMID:34984977
- ccp1 (CENP-A histone disassembly chaperone Ccp1): ccp1delta (deletion, cell growth assay) PMID:37787768
- ent3: ent3delta (deletion, cell growth assay) PMID:37787768
- nrl1: nrl1delta (deletion, cell growth assay) PMID:37787768
- cdr1: cdr1delta (deletion, cell growth assay) PMID:37787768
- mpr1: mpr1delta (deletion, cell growth assay) PMID:37787768
- gto1: gto1delta (deletion, cell growth assay) PMID:37787768
- SPOM_SPBC18E5.09C: SPBC18E5.09cdelta (deletion, cell growth assay) PMID:37787768
- rnh1: rnh1delta (deletion, cell growth assay) PMID:37787768
- git3: git3delta (deletion, cell growth assay) PMID:34984977; git3delta (deletion, cell growth assay) PMID:37787768
- pre6: pre6delta (deletion, cell growth assay) PMID:37787768
- los1: los1delta (deletion, cell growth assay) PMID:37787768
- mid1: mid1delta (deletion, cell growth assay) PMID:37787768
- ect1: ect1delta (deletion, cell growth assay) PMID:37787768
- erg28: erg28delta (deletion, cell growth assay) PMID:37787768
- puf1: puf1delta (deletion, cell growth assay) PMID:37787768
- prf1: prf1delta (deletion, cell growth assay) PMID:37787768
- rad24: rad24delta (deletion, cell growth assay) PMID:37787768
- slc1: slc1delta (deletion, cell growth assay) PMID:37787768
- cox16: cox16delta (deletion, cell growth assay) PMID:37787768
- mug163: mug163delta (deletion, cell growth assay) PMID:37787768
- mss116: mss116delta (deletion, cell growth assay) PMID:37787768
- rpp101: rpp101delta (deletion, cell growth assay) PMID:37787768
- rps502: rps502delta (deletion, cell growth assay) PMID:37787768
- arg4: arg4delta (deletion, cell growth assay) PMID:37787768
- rps1502 (40S ribosomal protein uS19): rps1502delta (deletion, cell growth assay) PMID:34984977; rps1502delta (deletion, cell growth assay) PMID:37787768
- SPOM_SPCC330.19C: SPCC330.19cdelta (deletion, cell growth assay) PMID:37787768
- his1: his1delta (deletion, cell growth assay) PMID:37787768
- saf4: saf4delta (deletion, cell growth assay) PMID:37787768
- pyp1: pyp1delta (deletion, cell growth assay) PMID:34984977; pyp1delta (deletion, cell viability assay) PMID:34984977
- hom6: hom6delta (deletion, cell growth assay) PMID:37787768
- bub3: bub3delta (deletion, cell growth assay) PMID:37787768
- snr1: snr1delta (deletion, cell growth assay) PMID:37787768
- tup12: tup12delta (deletion, cell growth assay) PMID:37787768
- spe2: spe2delta (deletion, cell growth assay) PMID:37787768
- clr4: clr4delta (deletion, cell growth assay) PMID:37787768
- rps1702: rps1702delta (deletion, cell growth assay) PMID:37787768
- tif308 (translation initiation factor eIF3h (p40)): tif308delta (deletion, cell growth assay) PMID:34984977
- ptp4: ptp4delta (deletion, cell growth assay) PMID:37787768
- tas3: tas3delta (deletion, cell growth assay) PMID:37787768
- aim22: aim22delta (deletion, cell growth assay) PMID:37787768
- emc1: emc1delta (deletion, cell growth assay) PMID:37787768
- ura1: ura1delta (deletion, cell growth assay) PMID:37787768
- klp6: klp6delta (deletion, cell growth assay) PMID:37787768
- cwf12: cwf12delta (deletion, cell growth assay) PMID:37787768; cwf12delta (deletion, cell growth assay) PMID:29162938
- met3: met3delta (deletion, cell growth assay) PMID:37787768
- SPOM_SPBC17A3.06 (phosphoprotein phosphatase): SPBC17A3.06delta (deletion, cell growth assay) PMID:37787768
